Organism: Homo sapiens
Source: Enrichr library BioPlex 2017
Set type: proteins that physically interact with the named protein or belong to its complex
Resource: http://bioplex.hms.harvard.edu/

Genes (16):
ATP2B2, ATP6V0A2, GPR21, IL17RB, IPPK, LGALS8, MTUS2, MUC1, NRG1, PCDHA3, PCDHGB4, PTGIR, SLC39A4, SLC4A8, TPRA1, YIPF3

Gene list: TMEM63B
